Gene list: Familial Primary Gastric Lymphoma
Species: Homo sapiens
Database: Harmonizome dataset DisGeNET Gene-Disease Associations
Link: https://www.disgenet.org/browser/0/1/0/C1850900
Set type: disease
Association: gene-disease associations curated from genetic association studies
Measurement: genetic association by data aggregation from genome-wide association and other genetic association studies

Genes (101):
SMUG1, NOD2, CXCL13, MYD88, CALD1, PTPN6, PCNA, TRAF3, CARD9, TNFRSF13C, SELL, PTGS2, IL2, BIRC2, VCP, LOC102724971, MKI67, TNFAIP3, TNF, MIB1, BCL2, KRT20, BCL6, CDH1, RASSF1,
NOD1, CRBN, ABL1, MS4A1, PDLIM7, IL2RA, STK4, FOXP1, CXCR3, BIRC3, UBE2E3, LEF1, MYC, HPGDS, LOC102723407, CXCL9, NFKB1, CD79B, ISG20, MT-CO1, DCC, TRAF2, NR0B2, CARD11, PTGS1,
CFL1, CCR4, ZEB2, AICDA, IRF4, CD19, CDKN2A, CHST2, IGH, MLH1, MTHFR, IKBKG, ATM, IL4, CXCL12, CXCR4, MAP3K20, ABCB6, GPR34, GSTP1, PARP9, NGDN, HSPD1, TAC1, TNFRSF11A,
ALK, MALT1, FCRL4, MT-CO2, GAST, POTEF, MUM1, SLC27A5, TP53, CD40LG, CCND1, FSD1L, DAP, FCER2, CD79A, SLC7A4, HSPA14, CSF2, KNTC1, BCL10, MTDH, CCL21, ACTB, MADCAM1, FSD1,
CEL
